Organism: Mus musculus
Source: TISSUES (Jensen lab), knowledge channel; confidence from 1 to 5
Aspect: BrendaTissueOBO

Genes annotated directly (2):
- Pcsk5 (proprotein convertase subtilisin/kexin type 5): confidence 4, UniProtKB-RC
- Tinagl1 (tubulointerstitial nephritis antigen-like 1): confidence 4, UniProtKB-RC

Term: adrenal cortex
The outer portion of the adrenal glands that produces several steroid hormones, including cortisol and aldosterone.
Identifier: BTO:0000045
Parent terms: part of adrenal gland
